GO term: SMN-Gemin2 complex
Species: Bos taurus
Database: Gene Ontology annotations
Description: A protein complex that contains the survival motor neuron (SMN) protein and Gemin2; may form the stable core of the larger SMN complex.
Identifier: GO:0034718
Parent terms: is a RNA polymerase II transcription regulator complex; is a Sm-like protein family complex
Aspect: cellular component
Evidence codes: IEA electronic annotation

Genes annotated directly (1):
- GEMIN5 (gem nuclear organelle associated protein 5): part of, IEA
